# procollagen-lysine 5-dioxygenase activity (GO:0008475)

Organism: Mus musculus
Source: miEAA, GO Annotations indirect mature

microRNAs (4):
- mmu-miR-124-3p
- mmu-miR-181a-5p
- mmu-miR-223-3p
- mmu-miR-24-3p
